Organism: Homo sapiens
Source: Harmonizome dataset Pathway Commons Protein-Protein Interactions
Set type: interacting protein
Association: protein-protein associations from low-throughput or high-throughput protein-protein interaction data
Measurement: association by data aggregation

Genes (2):
- UBC (ubiquitin C)
- CDC50A (cell division cycle 50 P4-ATPase accessory subunit A)

Gene set: ATP11B
ATPase, class VI, type 11B. P-type ATPases, such as ATP11B, are phosphorylated in their intermediate state and drive uphill transport of ions across membranes. Several subfamilies of P-type ATPases have been identified. One subfamily transports heavy metal ions, such as Cu(2+) or Cd(2+). Another subfamily transports non-heavy metal ions, such as H(+), Na(+), K(+), or Ca(+). A third subfamily transports amphipaths, such as phosphatidylserine.[supplied by OMIM, Feb 2005] (NCBI Entrez Gene Database, 23200)
Link: http://www.ncbi.nlm.nih.gov/gene/23200
